Organism: Mus musculus
Source: miEAA, GO Annotations indirect mature

microRNAs (10):
- mmu-miR-3473d
- mmu-miR-136-5p
- mmu-miR-717
- mmu-miR-3473c
- mmu-miR-124-3p
- mmu-miR-544-5p
- mmu-miR-509-5p
- mmu-miR-3097-3p
- mmu-miR-713
- mmu-miR-674-5p

microRNA set: chiasma assembly (GO:0051026)
